GO term: AP-3 adaptor complex
Species: Candida albicans SC5314
Database: Gene Ontology annotations
Description: A heterotetrameric AP-type membrane coat adaptor complex that consists of beta3, delta, mu3 and sigma3 subunits and is found associated with endosomal membranes. AP-3 does not appear to associate with clathrin in all organisms. In at least humans, the AP-3 complex can be heterogeneric due to the existence of multiple subunit isoforms encoded by different genes (beta3A and beta3B, mu3A and mu3B, and sigma3A and sigma3B).
Identifier: GO:0030123
Parent terms: is a AP-type membrane coat adaptor complex
Aspect: cellular component
Evidence codes: IBA biological aspect of ancestor

Genes annotated directly (2):
- APL5 (Apl5p): part of, IBA
- CAALFM_C600430CA (uncharacterized protein): part of, IBA
